# clopidogrel

Organism: Homo sapiens
Source: Harmonizome dataset CTD Gene-Chemical Interactions
Set type: chemical
Association: gene-chemical associations by manual literature curation
Measurement: association by literature curation

A thienopyridine that has formula C16H16ClNO2S. (Chemical Entities of Biological Interest Ontology, CHEBI_37941)

Genes (29):
ABCB1, BDNF, CD40LG, CYP1A2, CYP2B6, CYP2C19, CYP2C8, CYP2C9, CYP2D6, CYP3A4, CYP3A5, F2, F2R, ICAM1, IL6, ITGA2, ITGB3, MMP9, MPO, OCLN, P2RY12, PDGFB, PON1, SELE, SELP,
THBS1, TJP1, TP53, VASP

Link: http://ctdbase.org/detail.go?type=chem&acc=C055162
